Organism: Drosophila melanogaster
Source: FlyEnrichr library GO Biological Process GeneRIF Predicted zscore
Set type: genes predicted for the term from their co-expression with genes already linked to it

Genes (73):
- AP-2alpha (Adaptor Protein complex 2, alpha subunit)
- Asx (Additional sex combs)
- Atx2 (Ataxin-2)
- Axn (Axin)
- bab2 (bric a brac 2)
- bnl (branchless)
- boss (bride of sevenless)
- bs (blistered)
- Ca-alpha1D (Ca[2+]-channel protein alpha[[1]] subunit D)
- cac (cacophony)
- Calx (Na/Ca-exchange protein)
- cno (canoe)
- Coq2 (Coenzyme Q biosynthesis protein 2)
- Dab (Disabled)
- DCTN1-p150 (Dynactin 1, p150 subunit)
- DMAP1 (DNA methyltransferase 1 associated protein 1)
- dnr1 (defense repressor 1)
- EndoA (Endophilin A)
- Fife (fife)
- flfl (falafel)
- fs(1)h (female sterile (1) homeotic)
- ftz-f1 (ftz transcription factor 1)
- Fur1 (Furin 1)
- GluClalpha (Glutamate-gated chloride channel subunit alpha)
- Gr61a (Gustatory receptor 61a)
- hep (hemipterous)
- hiw (highwire)
- hppy (happyhour)
- Ir84a (Ionotropic receptor 84a)
- larp (La related protein)
- Letm1 (Leucine zipper and EF-hand containing transmembrane protein 1)
- LIMK1 (LIM domain kinase 1)
- Mkp3 (Mitogen-activated protein kinase phosphatase 3)
- mon2 (monensin sensitivity 2)
- MTF-1 (Metal response element-binding Transcription Factor-1)
- na (narrow abdomen)
- NaCP60E (Na channel protein 60E)
- Nmdar1 (NMDA receptor 1)
- nompC (no mechanoreceptor potential C)
- NSD (Nuclear receptor binding SET domain protein)
- oc (ocelliless)
- okr (okra)
- Or49a (Odorant receptor 49a)
- Or83c (Odorant receptor 83c)
- oxt (peptide O-xylosyltransferase)
- pasha (partner of drosha)
- Pi4KIIIalpha (Phosphatidylinositol 4-kinase III alpha)
- Piezo (piezo)
- ppk29 (pickpocket 29)
- psq (pipsqueak)
- pyd (polychaetoid)
- Rap1 (Rap1 GTPase)
- ras (raspberry)
- RhoGAP100F (Rho GTPase activating protein at 100F)
- RyR (Ryanodine receptor)
- S6k (Ribosomal protein S6 kinase)
- sca (scabrous)
- sky (skywalker)
- sli (slit)
- slo (slowpoke)
- Spt5 (Spt5)
- sqz (squeeze)
- Srrm1 (Serine-arginine repetitive matrix 1)
- ssx (sister-of-Sex-lethal)
- su(Hw) (suppressor of Hairy wing)
- syd (sunday driver)
- Syx1A (Syntaxin 1A)
- Tao (Tao)
- tay (tay bridge)
- trbl (tribbles)
- unc80 (uncoordinated 80)
- Vav (Vav guanine nucleotide exchange factor)
- wge (winged eye)

Set: response to hypoxia (GO:0001666)
